Organism: Homo sapiens
Source: miEAA, miRWalk GO mature

microRNAs (12):
- hsa-miR-26b-5p
- hsa-miR-155-5p
- hsa-miR-145-5p
- hsa-miR-31-5p
- hsa-miR-193b-3p
- hsa-miR-615-3p
- hsa-miR-342-5p
- hsa-miR-320a-3p
- hsa-miR-99b-5p
- hsa-miR-218-5p
- hsa-miR-92a-3p
- hsa-miR-335-5p

microRNA set: GO0030673 axolemma
